Organism: Homo sapiens
Source: Harmonizome dataset GO Molecular Function Annotations 2015
Set type: molecular function

Genes (42):
ACTN2 ADH7 AGRN AGTR2 ANGPT4 ANXA2 BAZ1B CCL5 CDK5 CXCL13 DKK1 EGF ESR2 FNTA GAS6 GREM1 IGF2 IL18BP IL1RN IL36RN LRPAP1 MED1 MED16 NCOA2 NODAL
NRG1 NRG3 PCSK9 PPARGC1B PRKCE PXDN SFRP2 VEGFA WNT1 WNT10B WNT2 WNT3 WNT3A WNT4 WNT5A WNT7A WNT8A

Set: receptor regulator activity
The function of interacting (directly or indirectly) with receptors such that the proportion of receptors in the active form is changed. (Gene Ontology, GO_0030545)
Link: http://amigo.geneontology.org/amigo/term/GO:0030545
